# positive regulation of interferon-alpha production

Organism: Homo sapiens
Source: Gene Ontology annotations
Aspect: biological process
Evidence codes: IBA biological aspect of ancestor; IDA direct assay; IEA electronic annotation; IMP mutant phenotype; ISS sequence or structural similarity; NAS non-traceable author statement; TAS traceable author statement

Any process that activates or increases the frequency, rate, or extent of interferon-alpha production.

Genes annotated directly (25):
- CHUK (component of inhibitor of nuclear factor kappa B kinase complex): involved in, IMP PMID:24784232; IEA
- DDX3X (DEAD-box helicase 3 X-linked): involved in, IDA PMID:30341167
- DHX36 (DEAH-box helicase 36): involved in, IMP PMID:20696886
- DHX9 (DExH-box helicase 9): involved in, IMP PMID:21957149
- HMGB1 (high mobility group box 1): involved in, IEA
- HSPD1 (heat shock protein family D (Hsp60) member 1): involved in, IDA PMID:17164250; IBA
- IFIH1 (interferon induced with helicase C domain 1): involved in, TAS PMID:17079289; IMP PMID:19656871; IMP PMID:21957149
- IRF3 (interferon regulatory factor 3): involved in, ISS; IEA
- IRF5 (interferon regulatory factor 5): involved in, IDA PMID:22412986
- IRF7 (interferon regulatory factor 7): involved in, IDA PMID:16127453; TAS PMID:16979567
- MAVS (mitochondrial antiviral signaling protein): involved in, IDA PMID:16127453; IMP PMID:19609254; IMP PMID:21957149; IEA
- MMP12 (matrix metallopeptidase 12): involved in, IEA
- NMB (neuromedin B): involved in, ISS; IEA
- NMBR (neuromedin B receptor): involved in, IMP PMID:31601264
- RIGI (RNA sensor RIG-I): involved in, IDA PMID:19576794; IMP PMID:19609254; IMP PMID:21957149
- RIPK2 (receptor interacting serine/threonine kinase 2): involved in, NAS PMID:22412986
- SETD2 (SET domain containing 2, histone lysine methyltransferase): involved in, IDA PMID:28753426
- STAT1 (signal transducer and activator of transcription 1): involved in, IDA PMID:28753426
- TBK1 (TANK binding kinase 1): involved in, IDA PMID:16127453
- TLR3 (toll like receptor 3): involved in, IDA PMID:16286015
- TLR4 (toll like receptor 4): involved in, ISS; IEA
- TLR7 (toll like receptor 7): involved in, IDA PMID:16286015; IEA
- TLR8 (toll like receptor 8): involved in, IDA PMID:16286015; IEA
- TLR9 (toll like receptor 9): involved in, IDA PMID:16286015; IEA
- ZC3HAV1 (zinc finger CCCH-type containing, antiviral 1): involved in, IDA PMID:21102435

Identifier: GO:0032727
Synonyms: up regulation of interferon-alpha production; up-regulation of interferon-alpha production; upregulation of interferon-alpha production
Parent terms: is a positive regulation of type I interferon production; is a regulation of interferon-alpha production
Regulates: positively regulates interferon-alpha production
